Disease: Bartter disease type 2
Species: Mus musculus
Database: Rat Genome Database disease ontology annotations
Description: A Bartter disease that has material basis in homozygous or compound heterozygous mutation in the potassium channel ROMK gene (KCNJ1) on chromosome 11q24.
Identifier: DOID:0110143
Synonyms: BARTS2; Bartter syndrome type 2; Bartter syndrome type 2 antenatal; Hyperprostaglandin E syndrome 2; HYPOKALEMIC ALKALOSIS WITH HYPERCALCIURIA 2, ANTENATAL; KCNJ1-RELATED CONDITION
Parent terms: is a Bartter disease
Evidence codes: IAGP association of genotype and phenotype; ISO sequence orthology

Genes annotated directly (1):
- Kcnj1 (potassium inwardly-rectifying channel, subfamily J, member 1): IAGP from MouseDO; ISO from CTD; ISO from OMIM; 1 more
